Organism: Mus musculus
Source: miEAA, GO Annotations indirect mature

microRNAs (9):
mmu-miR-5119, mmu-miR-3071-5p, mmu-miR-669f-3p, mmu-miR-153-3p, mmu-miR-15a-5p, mmu-miR-216a-5p, mmu-miR-410-3p, mmu-miR-344d-3p, mmu-miR-344e-3p

microRNA set: voltage-gated calcium channel activity involved in AV node cell action potential (GO:0086056)
